# carbohydrate metabolic process

Organism: Nakaseomyces glabratus CBS 138
Source: Gene Ontology annotations
Aspect: biological process
Evidence codes: IEA electronic annotation

The chemical reactions and pathways involving carbohydrates, any of a group of organic compounds based of the general formula Cx(H2O)y.

Genes annotated directly: acts upstream of or within, IEA (55):
CAGL0A02904g, CAGL0A04829g, CAGL0B00726g, CAGL0B01727g, CAGL0B03597g, CAGL0D06490g, CAGL0E03432g, CAGL0E03916g, CAGL0E05148g, CAGL0F01771g, CAGL0F04895g, CAGL0F09053g, CAGL0G00220g, CAGL0G02717g, CAGL0G09339g, CAGL0G09515g, CAGL0H00682g, CAGL0I00484g, CAGL0I04048g, CAGL0J02244g, CAGL0J08910g, CAGL0K03289g, CAGL0K03421g, CAGL0K04235g, CAGL0K11297g,
CAGL0L05478g, CAGL0L09493g, CAGL0L10582g, CAGL0M00528g, CAGL0M00682g, CAGL0M02981g, CAGL0M03377g, CAGL0M05049g, CAGL0M08756g, CAGL0M10956g, CRH1, CTS1, CWH41, DCW1, FBA1, FBP1, GDB1, GLK1, GPD1, GPD2, HXK2, MP65, NTH2, PGM1, ROT2,
SCW4, SOL2, SOL3, TAL1, UTR2

Further genes annotated to more specific terms (34):
- ATH1 (alpha,alpha-trehalase ATH1)
- CAGL0B02321g
- CAGL0C01397g
- CAGL0D01100g
- CAGL0E01529g
- CAGL0E05610g
- CAGL0G01100g
- CAGL0H10120g
- CAGL0I04312g
- CAGL0I05698g
- CAGL0J00451g
- CAGL0K01705g
- CAGL0L08228g
- CAGL0L11374g
- FBP26 (fructose-2,6-bisphosphatase)
- FKS1 (1,3-beta-D-glucan synthase)
- FKS3 (putative 1,3-beta-D-glucan synthase)
- GAS2 (1,3-beta-glucanosyltransferase)
- GAS5 (1,3-beta-glucanosyltransferase)
- GND1 (phosphogluconate dehydrogenase (decarboxylating) GND1)
- KNH1 (Knh1p)
- KRE5 (Kre5p)
- KRE9 (Kre9p)
- MNN10 (alpha-1,6-mannosyltransferase)
- NTH1
- PCK1 (phosphoenolpyruvate carboxykinase PCK1)
- PGI1 (glucose-6-phosphate isomerase)
- SKT5 (Skt5p)
- SNF1 (AMP-activated serine/threonine-protein kinase catalytic subunit SNF1)
- TDH3 (glyceraldehyde-3-phosphate dehydrogenase (phosphorylating) TDH3)
- TPI1 (triose-phosphate isomerase TPI1)
- TPS1 (alpha,alpha-trehalose-phosphate synthase (UDP-forming) TPS1)
- TPS2 (trehalose-phosphatase TPS2)
- ZWF1 (glucose-6-phosphate dehydrogenase)

Identifier: GO:0005975
Synonyms: carbohydrate metabolism
Parent terms: is a primary metabolic process
Child terms with annotated genes: polysaccharide metabolic process (13); monosaccharide metabolic process (17); glycerol metabolic process (2); oligosaccharide metabolic process (9); carbohydrate biosynthetic process (15); carbohydrate catabolic process (15)
